Organism: Homo sapiens
Source: Harmonizome dataset GO Cellular Component Annotations 2015
Set type: cellular component

Genes (270):
ANO2, IQCB1, MYO3B, INPP5E, PKD1L1, CFAP45, BEST2, ATP6V1D, SAG, SLIRP, AK1, TPGS1, NPHP4, OCRL, KNCN, CFAP126, MAK, SPEF1, PTPRK, ADCY5, TBCC, ARL13B, SLC25A31, DYNC2I1, SPATA7,
SORD, DYNLT4, DYNC2H1, MYO7A, USH1C, DYNC2I2, EFCAB7, RILPL2, PKM, BBS9, PDZD7, NPHP1, IFT54, RPGR, PDC, HAVCR1, SPAG6, PDE6D, DYNLRB1, CEP20, DLD, TOPORS, TMEM216, CEP290, KIF3A,
NEK4, HIF1A, OAZ3, RPGRIP1, RSPH9, TTLL7, PCNT, AKAP4, ODAD1, TXNDC8, IFT81, DNAAF19, TBC1D30, EVC2, IFT122, MYO5A, CFAP70, NPY2R, RHO, GNAT1, IFT70B, CACNA1F, DYNC2LI1, ODAD3, FLACC1,
MKKS, TRPV4, CYS1, CFAP53, PRKCA, CETN2, PKHD1, KIF3C, TTLL3, KIF27, ATP8A2, TULP3, PRKACA, PROM2, KIF17, OXCT2, CEP89, IFT25, ARL2BP, ARL6, SPATA18, TTC8, GNAT3, DRD2, MYRIP,
TNPO1, USH2A, NPHP3, DNAH14, PPEF2, IFT74, TAS2R43, DAW1, DNAH7, RILPL1, BBIP1, CDK20, IFT46, ANKS6, TEKT5, RAB8A, KLC3, PCDH15, IQUB, CABYR, SPA17, PKD1, ACTL7A, UMOD, SMO,
CCSAP, DNAI1, ANXA1, DYNLL1, DNAL4, ARR3, BBS12, IFT70A, ENKUR, ARL3, PKD2, ANKMY2, CFAP221, CATSPERB, IFT56, DNAH11, DRC7, TSGA10, PKD2L1, MERTK, WDR35, NME5, IFT22, KIF7, CCDC40,
TUBB4A, ODF4, TMEM138, INHA, STOML3, NEK8, RP2, KIF3B, RPGRIP1L, SPAG17, PCARE, PDE4C, ARL2, CEP41, TTLL4, SPTBN5, SCNN1A, MYOC, CETN1, RSPH4A, KIFAP3, ADCY3, SPAG16, CFAP58, MNS1,
ADCY6, TEKT3, TTC21B, CFAP20, DYNLL2, IQCE, CATSPER2, CEP250, IFT140, RAB15, GPR83, PCM1, IFT57, RAB14, IFT52, ATP2B2, CSNK1A1, UNC119B, PAFAH1B1, DNAH10, WDR11, GLI1, DNAAF11, TUBG1, TULP1,
SNTN, GRK2, TBC1D32, FAM161A, TEKT2, CATSPER3, LDHC, ELMOD3, WDR19, WHRN, IFT172, BBS10, CYRIB, ROPN1B, STRC, DRC4, GPR161, PROM1, ROPN1L, CABS1, HYDIN, AHI1, SPAG4, IFT80, NOTCH2,
RAB10, DNAH12, TXNDC2, IFT20, TSSK1B, DYNLRB2, LCA5, PTGS1, IFT43, SHANK2, PTCH1, CNGB3, RSPH1, IFT27, TEKT1, RNF38, BBS4, HTR6, ALMS1, GLI2, DCDC2, NAXE, CATSPER1, SSTR3, TTLL11,
KIF19, TTLL9, MCHR1, GNAT2, CEP295NL, DNAAF5, SUFU, IFT38, CAV1, SLC9C1, RP1, GLI3, TTLL5, OFD1, RAB27A, EVC, IFT88, BBS2, TEKT4, GRXCR1

Set: cilium
A specialized eukaryotic organelle that consists of a filiform extrusion of the cell surface and of some cytoplasmic parts. Each cilium is largely bounded by an extrusion of the cytoplasmic (plasma) membrane, and contains a regular longitudinal array of microtubules, anchored to a basal body. (Gene Ontology, GO_0005929)
Link: http://amigo.geneontology.org/amigo/term/GO:0005929
